# TG(18:2(9Z,12Z)/22:5(7Z,10Z,13Z,16Z,19Z)/20:5(5Z,8Z,11Z,14Z,17Z))

Organism: Homo sapiens
Source: Harmonizome dataset HMDB Metabolites of Enzymes
Set type: metabolite
Association: protein-metabolite associations by manual literature curation
Measurement: association by literature curation

Genes (34):
PNLIP CETP DGAT2 APOA4 CPT1B P4HB APOE LIPE MOGAT3 PNLIPRP2 SLC27A1 APOA5 LPL LIPC MTTP APOC3 CES1 PLB1 APOA1 MOGAT2 LIPA LIPG PNLIPRP1 PNPLA3 CPT1A
CPT2 MOGAT1 PNPLA4 DGAT1 MGLL CEL LIPF APOB CD36

Link: http://www.hmdb.ca/metabolites/HMDB52812
